Organism: Mus musculus
Source: DoRothEA, low-confidence levels D and E
Confidence scale: A (highest, curated) to E (lowest, predicted from motifs or co-expression)

Confidence E, positive mode of regulation (1020):
2310022B05Rik, 2510002D24Rik, 2510009E07Rik, 5730409E04Rik, Aadat, Abi2, Abi3bp, Abl1, Acta2, Actb, Actg2, Actn1, Adam12, Adam33, Adamts10, Adamts12, Adamts7, Adamts8, Adarb1, Adcy2, Adcy3, Adcy5, Adgra2, Adgrb3, Adgrl2,
Adra2a, Aebp1, Afap1, Afap1l2, Agpat4, Agrn, Ahr, Akap12, Akap6, Akt3, Aldh1a3, Aldh1l2, Angptl2, Ank, Ankdd1a, Ankrd10, Ankrd40, Ankrd53, Anks1b, Ano1, Ano6, Antxr1, Anxa1, Anxa5, Anxa6,
Aoc3, Apbb1, Apbb2, Apol10a, Apol10b, Apol11a, Apol11b, Apol9a, Apol9b, Aqp1, Arap3, Arhgap15, Arhgap21, Arhgap23, Arhgap6, Arhgef10, Arhgef17, Arhgef2, Arhgef25, Arhgef40, Arl10, Arl13b, Arl4d, Armc9, Armcx1,
Armcx2, Armcx3, Arsi, Arsj, Asap1, Asap2, Asap3, Asb2, Aspn, Atp11c, Atp2b4, Atp8b2, Axl, B3galnt1, B3gnt9, Bace2, Bag2, Batf3, BC028528, BC034090, Bche, Bcl2, Bcorl1, Bdh1, Begain,
Bend5, Bex3, Bex4, Bex6, Bgn, Bhmt2, Bicc1, Bicd1, Bicd2, Bin1, Bmerb1, Bmpr1a, Bmpr1b, Bnc2, Boc, Bok, Brsk1, Bst1, Btbd19, C1ra, C1rb, C1s1, C1s2, C2cd2, C7,
Cacna1c, Cacna1h, Cacna2d1, Cacnb3, Cadm2, Cald1, Calhm2, Calu, Camk1, Camk1d, Camk2a, Camk2n1, Camkk1, Camkk2, Capn5, Casc3, Cav1, Cavin1, Cc2d2a, Ccdc102a, Ccdc136, Ccdc149, Ccdc74a, Ccdc8, Ccdc80,
Ccdc92, Ccnd2, Cd81, Cd99l2, Cdc42bpa, Cdc42ep3, Cdh11, Cdk14, Cdon, Cdr2, Celsr2, Cep112, Cep170, Cep85l, Cercam, Cfap36, Cgas, Chd3, Chn1, Chrd, Chrdl1, Chrm2, Chst10, Chst11, Chst15,
Chsy1, Clec11a, Clic4, Clip2, Clip3, Clmp, Clstn3, Cmklr1, Cmtm3, Cnn1, Cnn3, Cnrip1, Cntn1, Cntn2, Cntn4, Cntnap1, Col12a1, Col14a1, Col15a1, Col16a1, Col1a1, Col1a2, Col3a1, Col4a1, Col4a2,
Col5a1, Col5a2, Col6a1, Col6a2, Col6a3, Col8a1, Col8a2, Colec12, Copz2, Coro1c, Coro2b, Cox7a1, Cpe, Cped1, Cpq, Cpxm2, Crabp2, Creb5, Crmp1, Crtap, Crtc3, Csgalnact1, Csgalnact2, Cspg4, Csrp1,
Ctnnd2, Ctsk, Ctso, Ctxn1, Cxcl12, Cybrd1, Cygb, Cyp1b1, Cyria, Cys1, Cyth3, D630003M21Rik, Dab2, Dact1, Dact3, Dapk1, Dbn1, Dcbld2, Dchs1, Dclk2, Dcn, Ddah2, Ddr2, Dennd2a, Dennd2b,
Dennd5a, Des, Dgki, Dip2c, Dipk2b, Disc1, Dkk3, Dlc1, Dlg4, Dlgap4, Dmd, Dnaaf9, Dnajb5, Dnajc18, Dnali1, Dock1, Dock11, Dok6, Dpt, Dpyd, Dpysl2, Dpysl3, Dsel, Dstn, Dtx3,
Dtx4, Dusp6, Dysf, Dzip1, Dzip1l, Ebf2, Ebf4, Echdc3, Ecm1, Ecm2, Ecrg4, Ednra, Eeig2, Efemp1, Efemp2, Ehbp1l1, Ehd2, Eif4e3, Eif5a2, Elk3, Elovl4, Emilin1, Eml1, Emp3, Eng,
Eno2, Enpep, Entpd1, Epb41l2, Epdr1, Epha3, Ets1, Evc, Evc2, Ext1, Fam110b, Fam124a, Fam131b, Fam171b, Fam20a, Fam20b, Fap, Fas, Fat4, Fblim1, Fbln5, Fbln7, Fbn1, Fbxl2, Fbxl7,
Fbxo17, Fcgrt, Fchsd1, Fchsd2, Fer, Fermt2, Fes, Fez1, Fgd1, Fgf2, Fgf7, Fgfr1, Fgl2, Fhl1, Fhl3, Filip1l, Fkbp10, Fkbp7, Fkbp9, Fli1, Flna, Flnc, Flot1, Flrt2, Fmnl1,
Fmnl2, Fmnl3, Fmod, Fn1, Fnbp1, Fndc1, Foxc2, Foxd1, Foxd2, Foxf1, Foxf2, Foxl1, Frmd6, Frzb, Fscn1, Fstl1, Fxyd6, Fzd1, Fzd2, Fzd7, Gabbr1, Gal3st4, Galnt16, Galnt17, Garem2,
Gas7, Gask1a, Gask1b, Gbp2, Gbp2b, Gdf11, Gdi1, Gem, Gfpt2, Gfra1, Gjc1, Gjc2, Gli1, Gli2, Gli3, Glipr1, Glipr2, Glis2, Glis3, Glrb, Glt8d2, Gna12, Gna14, Gnai2, Gnao1,
Gnaz, Gnb4, Gnb5, Gng2, Golim4, Gpc3, Gpc4, Gpr153, Gpr161, Gpr173, Gpr176, Gpr26, Gpx8, Grb10, Grik5, Gsdme, Gucy1b1, Gypc, Hand2, Hdac7, Hdac9, Hdx, Hectd2, Heph, Heyl,
Hgf, Hhipl1, Hic1, Hmcn1, Hnmt, Hoxb2, Hpse2, Hrh1, Hspa12a, Hspb6, Hspg2, Htra1, Hycc1, Ifitm1, Ifitm2, Ifitm3, Ifitm6, Ifitm7, Ifngr2, Igfbp2, Igfbp4, Igfbp7, Il17rd, Il33, Inhba,
Inpp4a, Inpp5d, Ints6l, Iqgap1, Iqschfp, Irag1, Irs1, Islr, Itga1, Itga7, Itga9, Itgb3, Itgbl1, Itih5, Itpkb, Itpr1, Itsn1, Jam2, Jam3, Jazf1, Jcad, Jph2, Kank2, Kcnd1, Kcne3,
Kcne4, Kcnh2, Kcnip3, Kcnj8, Kcnmb1, Kcnmb4, Kcnn3, Kcnt2, Kctd10, Kctd12, Kif3c, Kif7, Kirrel1, Kitl, Klf12, Klhl23, Klhl29, Klhl42, Klhl5, L1cam, Lag3, Lama4, Lamb2, Large1, Larp6,
Lats2, Layn, Lbh, Ldb2, Ldoc1, Lgals1, Lhfp, Lhfpl2, Lima1, Lims2, Lix1l, Lmod1, Loxl1, Loxl2, Loxl3, Lpcat1, Lpcat2, Lrch1, Lrch2, Lrfn5, Lrp1, Lrp12, Lrp3, Lrrc4c, Lrrk1,
Lrrn4cl, Lsp1, Ltbp1, Ltbp2, Ltbp3, Ltbp4, Lum, Lurap1l, Maged2, Mageh1, Mamld1, Man1c1, Maob, Map1a, Map1b, Map4, Map6, Mapk4, Mapk8ip1, Marcksl1, Marveld1, Mast2, Matn2, Mcam, Mdga1,
Mdk, Mef2c, Meis1, Meis2, Meis3, Meox2, Mettl24, Mex3b, Mfap2, Mfap4, Mgp, Mid1, Mindy4, Mkx, Mlxip, Mmp16, Mmp2, Mn1, Moxd1, Mpdz, Mpp2, Mpped2, Mpzl1, Mras, Mrc2,
Mrgprf, Msn, Msrb2, Msrb3, Mtcl1, Mtcl2, Mtss2, Mxra8, Myh10, Myl9, Mylk, Myocd, Myof, Naaladl1, Nab2, Nacad, Nav1, Nbl1, Ncald, Ncam1, Ncam2, Nckap5l, Ncs1, Nde1, Ndn,
Necab1, Negr1, Nfatc1, Nfatc4, Nhs, Nhsl2, Niban1, Nid2, Nlgn2, Nme4, Nme5, Nod1, Nol4l, Notch3, Nr2f1, Nr2f2, Nrip3, Nrk, Nrp1, Nrp2, Nrsn2, Nrxn2, Nt5e, Nudt10, Nudt11,
Numbl, Nxn, Nxph3, Oaf, Ogn, Olfml1, Olfml2b, Olfml3, Osbpl10, Osbpl5, P3h1, P3h3, P4ha3, Pabpc5, Pak3, Palm, Pam, Papln, Pard3b, Parva, Parvb, Pcdh18, Pcdhb13, Pcdhb15, Pcdhb18,
Pcdhb19, Pcdhb20, Pcdhb22, Pcdhga7, Pcolce, Pcyt2, Pde1a, Pde1c, Pde5a, Pde7b, Pde9a, Pdgfa, Pdgfc, Pdgfra, Pdgfrb, Pdgfrl, Pdia5, Pdlim3, Pdlim4, Pdlim7, Pdzd4, Pdzrn3, Pea15a, Pear1, Peg3,
Pgf, Pgm2l1, Pgr, Pgrmc1, Phf19, Phldb1, Phldb2, Phlpp2, Piezo2, Pip4k2a, Pip4k2b, Pip4p2, Pip5k1c, Pkd2, Pkdcc, Pkig, Pla2r1, Plagl1, Plat, Plcb1, Plcb4, Plekha2, Plekha4, Plekhg2, Plekhh2,
Plekho1, Plekho2, Plpp7, Plppr2, Pls3, Plscr4, Plxdc1, Plxdc2, Plxnd1, Pmepa1, Pmp22, Pnma1, Pnma2, Pnma8a, Podn, Poglut2, Pomgnt2, Popdc1, Pou6f1, Ppp1r12a, Ppp1r14a, Praf2, Prdm5, Prdm8, Prelid3a,
Prelp, Prickle1, Prickle2, Prima1, Prkar2b, Prkca, Prkd1, Prkg1, Prnp, Pros1, Prr16, Prrt2, Prrx1, Psip1, Ptch2, Ptgfr, Ptgfrn, Ptgis, Ptgs1, Ptk7, Ptn, Ptpn14, Ptpn3, Ptpn9, Pttg1ip,
Pxdn, Pxn, Pygo1, Rab23, Rab31, Rab34, Rab3il1, Rab8b, Rab9b, Rai1, Rai14, Rai2, Rarres2, Rasa3, Rasgrf2, Rasl12, Rassf2, Rassf8, Rbfox2, Rbfox3, Rbms1, Rbms3, Rbpms, Rcn3, Reck,
Reep2, Rerg, Rftn1, Rfx8, Rgl1, Rgma, Rgs10, Rgs2, Rgs4, Rgs5, Rhbdl3, Rhoj, Rhoq, Rilpl1, Rilpl2, Rimklb, Rin3, Ripor1, Rnf130, Rnf150, Ror2, Rras, Rtl5, Runx1t1, Rusc2,
Ryr2, S100a6, Sacs, Sall2, Samd4, Scara3, Scarf2, Scg5, Schip1, Scn1b, Scn7a, Sdc2, Sdc3, Sec24d, Sema3a, Sema3b, Sema3c, Sema4c, Sema6a, Septin11, Septin5, Septin6, Septin7, Septin8, Serp2,
Serpinb9, Serpinb9b, Serpinb9c, Serpinb9d, Serpinb9e, Serpinb9f, Serpinb9g, Serpinb9h, Serpine2, Serping1, Serpinh1, Sfmbt2, Sfrp4, Sgca, Sgcb, Sgcd, Sgce, Sgip1, Sgtb, Sh3bgrl, Sh3pxd2a, Sh3pxd2b, Shank1, Shf, Shfl,
Shisal1, Sipa1l2, Sirpa, Sirpb1a, Sirpb1b, Sirpb1c, Ski, Slc12a4, Slc12a7, Slc16a2, Slc16a4, Slc22a17, Slc26a10, Slc26a11, Slc4a3, Slc8a2, Slco3a1, Slit2, Slit3, Smarca1, Smoc2, Smtn, Snca, Sncaip, Sned1,
Sobp, Sod3, Sox8, Spaca6, Sparc, Spart, Spats2, Speg, Spin1, Spred1, Spred2, Spry1, Spry4, Sptan1, Sptbn1, Sptbn4, Ssbp2, Ssc5d, Sspn, St3gal2, St6galnac5, St8sia1, Stard13, Stard3nl, Stat5b,
Sting1, Stk33, Stmn3, Ston1, Stx2, Stxbp1, Sulf1, Sulf2, Sv2a, Svep1, Svil, Syde1, Syngap1, Synpo, Sypl2, Syt11, Tbc1d1, Tbc1d2b, Tbx18, Tceal7, Tcf21, Tcf4, Tcf7l1, Tdrp, Tead2,
Tead3, Tenm3, Tfe3, Tgfb1, Tgfb1i1, Tgfb2, Tgfbi, Tgfbr1, Thbs4, Thy1, Tie1, Timp1, Timp2, Tlcd5, Tle2, Tlr5, Tm7sf2, Tmem119, Tmem158, Tmem176a, Tmem176b, Tmem200a, Tmem200b, Tmem233, Tmem240,
Tmem35a, Tmod2, Tnfsf12, Tnrc18, Tnrc6c, Tns1, Tnxb, Tox, Tpbg, Tpm1, Tpm2, Tpm4, Tpst1, Traf5, Trib2, Trim75, Trio, Tro, Trpc1, Trpc4, Trpm3, Trps1, Tshz2, Tspan11, Tspan18,
Tspan2, Tspan9, Ttc23, Ttc28, Ttc7b, Tuba1a, Twist1, Twist2, Twsg1, Txndc15, Uap1l1, Ube2l6, Usp11, Ust, Vash1, Vat1l, Vav2, Vcan, Vgll3, Vim, Vstm4, Vwa1, Wfdc1, Wfs1, Wipf1,
Wwtr1, Zbtb4, Zbtb47, Zc3h12b, Zcchc12, Zcchc18, Zcchc24, Zeb1, Zeb2, Zfp36l1, Zfp423, Zfp503, Zfp516, Zfp518b, Zfp853, Zfp92, Zfpm2, Zfta, Zhx2, Zyx

Transcription factor: Tshz3 (teashirt zinc finger family member 3)
